# Neuroblast Brain Mouse

Organism: Mus musculus
Source: Enrichr library CellMarker 2024
Set type: marker genes of a cell type
Resource: http://bio-bigdata.hrbmu.edu.cn/CellMarker/

Genes (26):
- Dlx6 (distal-less homeobox 6)
- Stmn2 (stathmin-like 2)
- Dlx5 (distal-less homeobox 5)
- Pfn2 (profilin 2)
- Dcx (doublecortin)
- Sox5 (SRY (sex determining region Y)-box 5)
- Btg2 (BTG anti-proliferation factor 2)
- Foxc1 (forkhead box C1)
- Stmn1 (stathmin 1)
- Sox4 (SRY (sex determining region Y)-box 4)
- Crmp1 (collapsin response mediator protein 1)
- Tubb3 (tubulin, beta 3 class III)
- Ptma (prothymosin alpha)
- Ccnd2 (cyclin D2)
- Sp9 (trans-acting transcription factor 9)
- Celf4 (CUGBP, Elav-like family member 4)
- Olfm1 (olfactomedin 1)
- Pou3f3 (POU domain, class 3, transcription factor 3)
- Dlx1 (distal-less homeobox 1)
- Dbn1 (drebrin 1)
- Igfbp4 (insulin-like growth factor binding protein 4)
- Fxyd6 (FXYD domain-containing ion transport regulator 6)
- Dlx2 (distal-less homeobox 2)
- Dchs1 (dachsous cadherin related 1)
- Cd24a (CD24a antigen)
- Meis2 (Meis homeobox 2)
